gga-miR-7443-3p
Gallus gallus, miRDB v6.0

Method: targets predicted by MirTarget, scored from 50 to 100; a score above 80 is most likely real

Predicted targets, score 80 to 90 (31):
CCDC169 B4GALT5 KAT14 TRIM55 ANTXR2 PPP6R3 EME1 GABRA5 DCDC2 AP3S1 RNGTT COMMD2 POLL INO80D INSYN2A RCOR1 SCUBE2 PCTP SYNGR3 PRELID3B BBX LRRC59 MPP5 TRIM24 SLC6A12
NRAS NRK KLF6 LYRM1 ASCL3 GPBP1L1

Predicted targets, score 90 to 100 (10):
LGALSL, LGI1, SH3PXD2A, MYO16, LOC693265, NAA25, ZMAT2, RAP1GAP2, GTF2B, RANBP1

Transcript models since retired from RefSeq, score 80 or more (31):
XM_004938282, XM_004942211, XM_004942264, XM_015275300, XM_015278489, XM_015286779, XM_015286784, XM_015286785, XM_015286905, XM_015287551, XM_015288602, XM_015288775, XM_015288776, XM_015288777, XM_015288780, XM_015288782, XM_015291008, XM_015294806, XM_015294807, XM_015294809, XM_015294810, XM_015295815, XM_015295816, XM_015295817, XM_015295818,
XM_015295819, XM_015295820, XM_015295821, XM_015296480, XM_015297371, XM_419201
